GO term: lipid kinase activity
Species: Sus scrofa
Database: Gene Ontology annotations
Description: Catalysis of the phosphorylation of a simple or complex lipid.
Identifier: GO:0001727
Parent terms: is a kinase activity
Child terms with annotated genes: ceramide kinase activity (2); ATP-dependent diacylglycerol kinase activity (11); sphingosine kinase activity (2); phosphatidylinositol kinase activity (21)
Aspect: molecular function
Evidence codes: IBA biological aspect of ancestor; IEA electronic annotation

Genes annotated directly (2):
- CERKL (ceramide kinase like): enables, IBA
- PIK3C2B (phosphatidylinositol-4-phosphate 3-kinase catalytic subunit type 2 beta): enables, IEA

Further genes annotated to more specific terms (34):
- AGK (acylglycerol kinase)
- ATM (ATM serine/threonine kinase)
- CERK (ceramide kinase)
- DGKA (diacylglycerol kinase alpha)
- DGKB (diacylglycerol kinase beta)
- DGKD (diacylglycerol kinase delta)
- DGKE (diacylglycerol kinase epsilon)
- DGKG (diacylglycerol kinase gamma)
- DGKH (diacylglycerol kinase eta)
- DGKI (diacylglycerol kinase iota)
- DGKK (diacylglycerol kinase kappa)
- DGKQ (diacylglycerol kinase theta)
- DGKZ (diacylglycerol kinase zeta)
- PI4K2A (phosphatidylinositol 4-kinase type 2 alpha)
- PI4K2B (phosphatidylinositol 4-kinase type 2 beta)
- PI4KA (phosphatidylinositol 4-kinase alpha)
- PI4KB (phosphatidylinositol 4-kinase beta)
- PIK3C2A (phosphatidylinositol-4-phosphate 3-kinase catalytic subunit type 2 alpha)
- PIK3C2G (phosphatidylinositol-4-phosphate 3-kinase catalytic subunit type 2 gamma)
- PIK3C3 (phosphatidylinositol 3-kinase catalytic subunit type 3)
- PIK3CA (phosphatidylinositol-4,5-bisphosphate 3-kinase catalytic subunit alpha)
- PIK3CB (phosphatidylinositol-4,5-bisphosphate 3-kinase catalytic subunit beta)
- PIK3CD (phosphatidylinositol-4,5-bisphosphate 3-kinase catalytic subunit delta)
- PIK3CG (phosphatidylinositol-4,5-bisphosphate 3-kinase catalytic subunit gamma)
- PIKFYVE (phosphoinositide kinase, FYVE-type zinc finger containing)
- PIP4K2A (phosphatidylinositol-5-phosphate 4-kinase type 2 alpha)
- PIP4K2B (phosphatidylinositol-5-phosphate 4-kinase type 2 beta)
- PIP4K2C (phosphatidylinositol-5-phosphate 4-kinase type 2 gamma)
- PIP5K1A (phosphatidylinositol-4-phosphate 5-kinase type 1 alpha)
- PIP5K1B (phosphatidylinositol-4-phosphate 5-kinase type 1 beta)
- PIP5K1C (phosphatidylinositol-4-phosphate 5-kinase type 1 gamma)
- PIP5KL1 (phosphatidylinositol-4-phosphate 5-kinase like 1)
- SPHK1 (sphingosine kinase 1)
- SPHK2 (sphingosine kinase 2)
